Effector T(Teff) cell, Intestine, Colorectal Cancer
Homo sapiens, CellMarker 2.0

Cell Ontology: CL:0000911
Papers: Single-Cell Transcriptome Analysis Reveals RGS1 as a New Marker and Promoting Factor for T-Cell Exhaustion in Multiple Cancers. Frontiers in immunology 2021 (PMID 34956194)
Tissue: Intestine
Condition: Colorectal Cancer

Marker genes (4):
- FGFBP2 (fibroblast growth factor binding protein 2): experiment (PMID 34956194)
- KLRF1 (killer cell lectin like receptor F1): experiment (PMID 34956194)
- CX3CR1 (C-X3-C motif chemokine receptor 1): experiment (PMID 34956194)
- FCGR3A (Fc gamma receptor IIIa): experiment (PMID 34956194)
